Combined oxidative phosphorylation defect type 20
Homo sapiens, Orphanet rare diseases and associated genes

A rare mitochondrial oxidative phosphorylation disorder characterized by variable combination of psychomotor delay, hypotonia, muscle weakness, seizures, microcephaly, cardiomyopathy and mild dysmorphic facial features. Variable types of structural brain anomalies have also been reported. Biochemical studies typically show decreased activity of mitochondrial complexes (mainly complex I).

Identifier: ORPHA:420728
Parent terms: is a Mitochondrial disorder due to a defect in mitochondrial protein synthesis; is a Neurometabolic disease

Associated genes (1):
- VARS2 (valyl-tRNA synthetase 2, mitochondrial): disease-causing germline mutation(s), PMID:24827421 PMID:25058219
